Organism: Xenopus laevis
Source: Alliance of Genome Resources disease annotations
Evidence codes: IEA electronic annotation

Associated genes (2):
- erbb3.L (erb-b2 receptor tyrosine kinase 3 L homeolog): implicated via orthology, IEA based on ERBB3 (Hsa)
- erbb3.S (erb-b2 receptor tyrosine kinase 3 S homeolog): implicated via orthology, IEA based on ERBB3 (Hsa)

Disease: lethal congenital contracture syndrome 2
A lethal congenital contracture syndrome that can be that has material basis in homozygous mutation in the ERBB3 gene on chromosome 12q13.
Identifier: DOID:0060560
Synonyms: LCCS2; multiple contracture syndrome, Israeli-Bedouin type; multiple contracture syndrome, Israeli Bedouin type A
Parent terms: is a lethal congenital contracture syndrome
